Set: GC T HELPER UP4X CHTANOVA
Species: Homo sapiens
Database: SignatureDB (Staudt laboratory)

Genes (175):
AFF3, AKR1C2, AKR1C3, AMPD3, ASAP1, ASCL2, BAZ2B, BCL6, BCL7B, BCL9L, BTLA, CEP128, LDLRAD4, C2CD2, XXYLT1, CREBRF, CA8, CAMK2N1, CASP4, CATSPERB, CAV1, CD200, CD27, CD84, CDK5R1, CDKL2, CEBPA, CHGB, CHI3L2, CHMP7, CLEC7A, CNIH3, CTTN, CXCL13, CXCR5, CXXC5, DBH, DCBLD1, DUSP1, EFNB2, ENO4, RETREG1, FAM3B, FAM43A, LINC00869, FBLN7, FGFR2, FKBP5, FLJ31104, FLT4, FOS, FRMD4A, GCNT2, GFOD1, GLCCI1, GPR18, GRAMD2B, GSDMB, HAL, HDAC4, HEY1, HEYL, HSPA1B, ICA1, ID3, IGHG1, IL16, IL24, IL6R, IL6ST, ITGB2, ITGB8, ITPKB, JAZF1, JUN, KAT2B, KCNK5, GSE1, KIAA0485, KIAA0513, ELAPOR1, KLF12, KLHL24, KSR2, LHFPL2, LOC285812, LOC645645, LONRF2, LPP, IRAG2, LRRC1, LTBP3, LY9, MAF, MAFB, MAGEH1, MCTP1, MED13L, MSI2, MYCBP2, MYO6, MYO7A, NAB1, NCOA1, NIPAL2, NLRP1, NR3C1, NRIP2, NUAK2, NABP1, PAPPA, PASK, PCNX2, PDCD1, PEG10, PIK3IP1, PITPNC1, PLCL2, PLXND1, POMT1, PPP1R16B, PPP2R2B, PPP2R5C, PTPN13, PTPN14, PTPRN2, PVALB, RAI2, RASGEF1B, RGS2, RRN3, RUFY3, SARDH, SERP2, SGCE, SGPP2, SH2D1A, SH3RF3, SH3TC1, SIPA1L2, SLC16A6, SLC46A3, SLC7A10, SLC7A6, SLC9A9, SMAD1, SPINT2, ST8SIA1, STK39, TBC1D4, TC2N, THADA, TIGIT, SARAF, TMSB15B, TNFRSF10A, TOX, TOX2, TRIB2, TRIM8, TRPS1, TSC22D1, TSHR, TULP4, UST, VAV3, VNN2, WIPI1, XYLT1, YPEL2, ZBTB10, ZKSCAN7, ZNF404, ZNF703, ZNRF1
